# Atherosclerosis

Organism: Mus musculus
Source: miEAA, miRWalk Diseases mature

microRNAs (2):
- mmu-miR-145a-5p
- mmu-miR-143-3p
